Organism: Homo sapiens
Source: ChEA3 tissue library, brain
Content: genes co-expressed with the factor in samples of this tissue

Co-expressed genes (300):
CNIH2, CTXN1, GPRIN1, ARHGAP33, LRP3, EPHA8, CELF5, KIF21B, PALM, LINGO1, BASP1, RPLP0P1, EVL, LMTK3, VSTM2L, LRRC4B, CELF3, SYT5, LY6H, ADGRA1, C2CD4C, MGAT5B, PRR36, PODXL2, APC2,
BRSK2, PNCK, MAST1, GPR45, ADGRL1, MAPT, SEPTIN3, CHD3, PPFIA3, VAMP2, NSG2, CELF4, ELFN2, STMN3, CDK5R2, SCN3B, ADGRB2, SBK1, ADGRB1, LHFPL4, PDZD4, FAM171A2, KCNQ2, FBXL19, C1QTNF4,
PCSK1N, DIRAS1, TUBB2A, SHISA7, NYAP1, RTP5, DPYSL5, CACNB1, MMP17, PDE4A, CAMSAP3, INA, KCNJ4, DLGAP3, EPN1, CACNG7, SEPTIN5, TMEM179, RHOBTB2, ATCAY, CASKIN1, BTBD2, B4GALNT4, PSD, ZNF358,
ZMIZ2, CABP1, MEIS3, LRRC14B, ISLR2, MAPK8IP1, BRSK1, PIN1, SV2A, KCNF1, NRGN, ANKRD24, EVI5L, DUSP8, SYT7, IL36R, KNCN, WNK2, RAB11B, LYZL2, STRN4, ANKRD11, GDI1, ARHGDIG, ITPKA,
TTYH1, NRXN2, ATP6V0C, ELAVL3, PTPN5, ACTL6B, GRIN2D, KCTD17, NPDC1, CAMK2N2, TUBB2B, GRIK5, CHRM1, NSMF, DYNLL2, PNMA5, PLPPR2, MARCKSL1, MAP3K10, ENSA, RNF208, NECAB2, CHST1, C1QL2, CAMK2N1,
TLCD3B, TBKBP1, ANO8, L1CAM, PTPRN2, CALY, GNAO1, KIF3C, CDK5R1, CACNG3, MATCAP1, GSK3A, REXO1, RAC3, SSBP3, PRKAR1B, CTAGE16P, RUNDC3A, LMO4, BAIAP3, SYT13, SLC32A1, EPHB6, MARCHF4, TTC9B,
SEZ6L2, DMWD, CACNG8, STX1A, RAB3A, B4GALT2, NPM2, CA11, NECTIN1, CARMIL2, BICDL1, GNAS, CALM3, YJEFN3, CBARP, ARRB2, SMPD3, SYN1, MAPK11, TMEM132A, RIMS4, OLFM2, MAPK8IP2, HPCA, GIT1,
PPP1R37, MAPRE3, NSG1, SEMA6B, RAPGEFL1, RNF187, TMEM59L, FUS, REEP2, GLYR1, PDXP, TAMALIN, ATXN7L3, KCNH3, PLPPR3, CACNB3, NLGN2, TMEM240, SYP, ICAM5, UBTF, PTPRN, EXTL1, MAPK3, DEAF1,
KIF1A, SNX32, SLC22A17, NPTXR, NGB, DPYSL3, PNMA8B, AGAP3, SLC25A22, RAI1, WDR82, JPH3, FAM219A, UCHL1, NGEF, ABHD8, DGKZ, IGLON5, ABCA3, NGRN, GNB1, GSG1L, OLFM1, PEBP1, CHD5,
CHRNA4, PIANP, SGSM2, SULT4A1, MAP1S, PIP5K1C, ADAMTS10, USF2, JPH4, SMIM45, DLG4, STUB1, GNG4, RIMBP2, ATP13A2, SEMA6C, DPYSL4, ABHD17A, SNX18P7, SNPH, TUBB3, CELSR3, CTIF, MPPED1, ASPHD1,
BAIAP2, MTCH1, CACNA1I, MGAT3, SYNGR3, PPDPF, BEGAIN, ACAP3, DTX1, CEP170B, NEURL1, EEF1A2, B3GAT1, MAZ, BBLN, SREBF2, APBA2, NBL1, PABPN1, PRXL2B, SPRN, ASPNAT, NOXA1, SLC66A2, GNL1,
NCAM1, CLIP2, MAP1LC3A, MT-ND6, CORO1A, SHANK1, PDE2A, VWA5B2, CCDC3, AP3B2, MIB2, SCAMP5, SCAF1, SHC2, RAB11FIP3, PIP4K2B, DLGAP4, TCF25, SLC25A6, GPR137, DMTN, CLIP3, FSCN1, PICK1, PPP1R9B

Transcription factor: DPF1 (double PHD fingers 1)
